Organism: Homo sapiens
Source: Probes & Drugs

Targets (5):
- EP300 (EP300 lysine acetyltransferase): biochemical pActivity 5.51
- KAT2A (lysine acetyltransferase 2A): biochemical pActivity 5.37
- KEAP1 (kelch like ECH associated protein 1): biochemical pActivity 4.26
- NFE2L2 (NFE2 like bZIP transcription factor 2): biochemical pActivity 4.26
- RTT109: biochemical pActivity 5.37

Compound: PD148104
